Curated Gene Ontology annotations of one organism
Evidence codes: EXP inferred from experiment; IDA direct assay

cytoplasm (cellular component, GO:0005737)
- MXMT1 (Monomethylxanthine methyltransferase 1): located in, EXP PMID:11108716

plasma membrane (cellular component, GO:0005886)
- NDR1a (Non-race specific disease resistance protein 1-like protein a): part of, IDA PMID:22023696

alpha-pinene biosynthetic process (biological process, GO:0046248)
- TPS1 (Limonene synthase, chloroplastic): involved in, IDA PMID:23398891

limonene biosynthetic process (biological process, GO:0046250)
- TPS1: involved in, IDA PMID:23398891

monoterpenoid metabolic process (biological process, GO:0016098)
- TPS3 (Linalool synthase TPS3, chloroplastic): involved in, IDA PMID:23398891
- TPS2 (Linalool synthase TPS2, chloroplastic): involved in, IDA PMID:23398891
- TPS1: involved in, IDA PMID:23398891

(E)-beta-ocimene synthase activity (molecular function, GO:0034768)
- TPS3: enables, EXP PMID:23398891
- TPS2: enables, EXP PMID:23398891

caffeine synthase activity (molecular function, GO:0102741)
- MXMT1: enables, EXP PMID:11108716; enables, EXP PMID:12746542
- DXMT1 (3,7-dimethylxanthine N-methyltransferase 1): enables, EXP PMID:12746542
- MXMT2 (Monomethylxanthine methyltransferase 2): enables, EXP PMID:12746542; enables, EXP PMID:12527364
- DXMT2 (3,7-dimethylxanthine N-methyltransferase 2): enables, EXP PMID:12527364

myrcene synthase activity (molecular function, GO:0050551)
- TPS3: enables, IDA PMID:23398891
- TPS2: enables, IDA PMID:23398891
- TPS1: enables, IDA PMID:23398891

pinene synthase activity (molecular function, GO:0050550)
- TPS1: enables, IDA PMID:23398891

sabinene synthase activity (molecular function, GO:0080015)
- TPS1: enables, IDA PMID:23398891

Organism: Coffea arabica
